Gene set: Proteins Involved in Polycystic Ovary Syndrome
Species: Homo sapiens
Database: Enrichr library Elsevier Pathway Collection
Set type: genes taking part in a curated pathway
Resource: http://www.transgene.ru/disease-pathways/

Genes (99):
- ADRB2 (adrenoceptor beta 2)
- F3 (coagulation factor III, tissue factor)
- LEP (leptin)
- CYP11A1 (cytochrome P450 family 11 subfamily A member 1)
- SERPINF1 (serpin family F member 1)
- MMP2 (matrix metallopeptidase 2)
- POMC (proopiomelanocortin)
- FABP4 (fatty acid binding protein 4)
- NEK2 (NIMA related kinase 2)
- EGR1 (early growth response 1)
- AR (androgen receptor)
- LOX (lysyl oxidase)
- CEP70 (centrosomal protein 70)
- IRS1 (insulin receptor substrate 1)
- IGFBP1 (insulin like growth factor binding protein 1)
- HMGCR (3-hydroxy-3-methylglutaryl-CoA reductase)
- AGT (angiotensinogen)
- KLF15 (KLF transcription factor 15)
- ECI1 (enoyl-CoA delta isomerase 1)
- FGFR1OP2 (FGFR1 oncogene partner 2)
- NAMPT (nicotinamide phosphoribosyltransferase)
- VDR (vitamin D receptor)
- NGF (nerve growth factor)
- LPIN1 (lipin 1)
- ADM (adrenomedullin)
- SLPI (secretory leukocyte peptidase inhibitor)
- MMP1 (matrix metallopeptidase 1)
- ENPP1 (ectonucleotide pyrophosphatase/phosphodiesterase 1)
- HDAC3 (histone deacetylase 3)
- NEK4 (NIMA related kinase 4)
- VCAM1 (vascular cell adhesion molecule 1)
- GHRL (ghrelin and obestatin prepropeptide)
- SHBG (sex hormone binding globulin)
- INSR (insulin receptor)
- GNRHR (gonadotropin releasing hormone receptor)
- GNRH1 (gonadotropin releasing hormone 1)
- ADIPOQ (adiponectin, C1Q and collagen domain containing)
- DNAJB1 (DnaJ heat shock protein family (Hsp40) member B1)
- DKK1 (dickkopf Wnt signaling pathway inhibitor 1)
- TACC1 (transforming acidic coiled-coil containing protein 1)
- LEPR (leptin receptor)
- SRD5A1 (steroid 5 alpha-reductase 1)
- TGFA (transforming growth factor alpha)
- PGR (progesterone receptor)
- CRP (C-reactive protein)
- IL6 (interleukin 6)
- LIPE (lipase E, hormone sensitive type)
- FOS (Fos proto-oncogene, AP-1 transcription factor subunit)
- RAF1 (Raf-1 proto-oncogene, serine/threonine kinase)
- INS (insulin)
- ITLN1 (intelectin 1)
- FSHB (follicle stimulating hormone subunit beta)
- TNFRSF1B (TNF receptor superfamily member 1B)
- LEPQTL1 (Leptin, serum levels of)
- HSD11B1 (hydroxysteroid 11-beta dehydrogenase 1)
- CYP21A2 (cytochrome P450 family 21 subfamily A member 2)
- ACE (angiotensin I converting enzyme)
- IL18 (interleukin 18)
- EDN1 (endothelin 1)
- SPAST (spastin)
- GH1 (growth hormone 1)
- LHCGR (luteinizing hormone/choriogonadotropin receptor)
- AMH (anti-Mullerian hormone)
- STK11 (serine/threonine kinase 11)
- HSD17B6 (hydroxysteroid 17-beta dehydrogenase 6)
- CYP19A1 (cytochrome P450 family 19 subfamily A member 1)
- FST (follistatin)
- APLN (apelin)
- RETN (resistin)
- CALCA (calcitonin related polypeptide alpha)
- GYS2 (glycogen synthase 2)
- IRS2 (insulin receptor substrate 2)
- CAPN10 (calpain 10)
- EGF (epidermal growth factor)
- FBN3 (fibrillin 3)
- DENND1A (DENN domain containing 1A)
- RBP4 (retinol binding protein 4)
- PGRMC1 (progesterone receptor membrane component 1)
- TNF (tumor necrosis factor)
- INHA (inhibin subunit alpha)
- CYP1A1 (cytochrome P450 family 1 subfamily A member 1)
- H6PD (hexose-6-phosphate dehydrogenase/glucose 1-dehydrogenase)
- GDF9 (growth differentiation factor 9)
- GSK3B (glycogen synthase kinase 3 beta)
- IGF1 (insulin like growth factor 1)
- NCOA2 (nuclear receptor coactivator 2)
- SLC2A4 (solute carrier family 2 member 4)
- CYP17A1 (cytochrome P450 family 17 subfamily A member 1)
- SERPINE1 (serpin family E member 1)
- CEBPA (CCAAT enhancer binding protein alpha)
- IAPP (islet amyloid polypeptide)
- CD36 (CD36 molecule (CD36 blood group))
- AKT1 (AKT serine/threonine kinase 1)
- CCL2 (C-C motif chemokine ligand 2)
- NR3C1 (nuclear receptor subfamily 3 group C member 1)
- VEGFA (vascular endothelial growth factor A)
- NCOA3 (nuclear receptor coactivator 3)
- PPARG (peroxisome proliferator activated receptor gamma)
- PRL (prolactin)
